GO0016607 nuclear speck
Mus musculus, miEAA, miRWalk GO mature

microRNAs (27):
mmu-miR-124-3p, mmu-miR-136-5p, mmu-miR-149-5p, mmu-miR-15a-5p, mmu-miR-190a-5p, mmu-miR-199b-3p, mmu-miR-19b-3p, mmu-miR-1a-3p, mmu-miR-223-3p, mmu-miR-24-3p, mmu-miR-26a-5p, mmu-miR-27b-3p, mmu-mir-28a, mmu-miR-28a-5p, mmu-miR-297a-5p, mmu-miR-301b-3p, mmu-miR-30e-5p, mmu-miR-324-3p, mmu-miR-340-5p, mmu-miR-362-5p, mmu-miR-425-5p, mmu-mir-505, mmu-miR-505-3p, mmu-miR-541-5p, mmu-miR-758-3p,
mmu-miR-7b-5p, mmu-miR-9-5p
